Organism: Caenorhabditis elegans
Source: WormEnrichr library GO Biological Process 2018
Set type: genes annotated to a Gene Ontology biological process

Genes (96):
atp-2 atx-2 C04B4.1 C04B4.2 C04B4.4 ccf-1 cec-3 ceh-32 ceh-33 ceh-34 ceh-88 cgh-1 che-1 clec-38 clk-1 cog-1 daf-2 daf-7 dcs-1 dis-3 disl-2 eat-2 eef-2 efl-1 egl-13
emb-30 fbf-1 fbf-2 flh-1 flh-2 flh-3 fog-2 fsn-1 gcn-2 gpa-3 gpb-2 ifet-1 isp-1 jmjc-1 jmjd-2 kars-1 kgb-1 laf-1 ldb-1 let-363 lim-6 lin-22 lin-41 lin-53 lin-66
lsy-12 mals-1 met-2 mex-3 mrpl-13 mxl-2 mys-1 mys-2 mys-4 ned-8 nfyc-1 ntl-2.2 oma-1 oma-2 parn-1 pek-1 pop-1 pqe-1 prmt-5 rars-1 rha-1 rpl-13A rpt-2 sam-10 sca-1
sea-2 sftb-1 skpo-1 skr-1 skr-2 sop-2 sor-3 spat-3 spg-7 sup-26 T25B9.9 T26A8.4 tir-1 tor-2 unc-37 unc-39 Y56A3A.28 ZC190.4 zfp-2 zfp-3 ztf-3

Gene list: negative regulation of gene expression (GO:0010629)
